Gene list: MP:0006278 aortic aneurysm
Species: Mus musculus
Database: Enrichr library MGI Mammalian Phenotype 2017
Set type: genes associated with a phenotype

Genes (9):
- Tgfb2 (transforming growth factor, beta 2)
- Klf15 (Kruppel-like transcription factor 15)
- Mrtfb (myocardin related transcription factor B)
- Timp1 (tissue inhibitor of metalloproteinase 1)
- Mmp9 (matrix metallopeptidase 9)
- Fbn1 (fibrillin 1)
- Pkd1 (polycystin 1, transient receptor potential channel interacting)
- Efemp2 (epidermal growth factor-containing fibulin-like extracellular matrix protein 2)
- Atp7a (ATPase, copper transporting, alpha polypeptide)
